# ZFP64 (ZFP64 zinc finger protein)

Organism: Homo sapiens
Source: ChEA3 tissue library, brain
Content: genes co-expressed with the factor in samples of this tissue

Co-expressed genes (300):
NKTR UBE2Q2P1 FCRL5 SULT2A1 ZFAND6 TUBGCP5 OLA1P3 DTD2 ZNF548 EOMES SERPINA10 TMEM236 NIBAN3 TMEM131 ZNF334 GSTCD ACBD3 CCDC169 ZNF793 CHD7 OTUD6A UBE2Q2P2 TSPAN10 GGT6 RPL35AP31
SACK1F NLRP11 MCOLN3 YWHAQP5 LAT NEURL3 TFG CHP2 EPN3 ORC6 RBM44 SPICE1 RP11-749H20.3 KB-1980E6.2 KCNK6 RMDN1 IKZF3 RP11-462B18.1 RP11-355B11.1 CSTL1 PABPC1P11 CST8 TCF23 METTL22 TRAPPC3L
SLC5A1 TPRXL MARCKSL1P2 OR8B5P MCOLN2 RP11-2J18.1 OR4A14P ZNF969P TRIM73 SPIB CTCFL SPATA6L CCDC150 CCDC200 SOX11 DORIP1 HSD17B2 RP11-564P9.1 AMD1P4 RNF135 ATP8B3 SH2D3A UGT2A1 CRX RP11-409K15.1
ZNF556 KCNA7 UGT1A1 ATP1A4 ACSM2B CELA2A MGAT4EP CASP14 C14orf39 C16orf54 PNPLA5 NOTO SPN ATP6V0A2 RP13-198D9.4 SLFN12L CRACR2A RPL3L LRRC74B KIR3DX1 KCTD18 TGIF2 ILF2 OR7D2 NECTIN4
PDE6A DELEC1 CATSPERB MEIOC SPP2 ASB4 ADH4 RPAIN ZBTB8B POLI KLRD1 DNAJB7 GABPB2 THRAP3 FAM110D C1orf56 CFP XDH SEC14L1P1 BRIX1 CTD-2206N4.4 ZNF70 ANKUB1 C4BPB KCNMB1
KLK11 CSF3R LYL1 TECRL GALR1 CYP3A43 MTND1P32 CKS2 LY9 RP11-19G24.2 RNF125 CCR4 PTGIR ADIPOQ TMPRSS11B OPRM1 SIGLEC11 AC011816.1 KCTD19 RP11-229P13.2 DYDC1 FRMD1 TLE3 TNFRSF9 RP11-122C5.2
TRAPPC2 ZNF557 ZNF286B ZFP42 NPFF SNRPE SMIM22 USP9YP21 ALDH16A1 TRA2A TNNI1 SLC35A3 GUSB TP53 CPLX4 APOBEC3G TMEM105 GCM1 ZSWIM1 EFCAB12 ETFBKMT ZNF785 MYO3A TEX13C NUGGC
MYOM3 SAG ZNF286A PIGR FAAP24 GRM6 NCMAP FCRL1 ACTR3C HMGB2 PPIAL4G ARHGAP15 C6orf132 AFG2A SIM2 GLB1L3 NBEAP1 CD3G PLA2G4D SKA1 CD84 UBE2C EBF2 RP11-455G16.1 RP11-15G8.1
CCL28 HCAR1 ZNF486 POTEC WHAMMP3 ZNF506 PDE7A TCF7L1 QTRT2 MRPL48 SHISAL2A ZC3H12D TMEM154 PCBD2 KIAA2012 IARS2P1 CCDC38 EYA2 MRPS17P1 ANXA13 GCSAML MEFV NLRP12 RPL23AP58 MARVELD3
PRR11 WDR62 PTBP2 GLULP6 GPR157 RP11-646I6.3 TAF8 GYG2P1 DFFB RP11-12A20.7 METTL17 RP11-362F19.2 TPH2 MOGAT3 ANKLE1 VNN3P SSX3 PDE4C SLC22A25 ACAP1 DENND2C CYP4F8 ADGRE2 KCNJ14 CLN3
AC016712.1 OSBPL9P2 RP1-217P22.2 EFCAB3 LCOR IYD BSND CPN2 BIRC5 CTC-543D15.1 AC009237.8 L3MBTL3 FAM74A4 COX18 CIBAR1P2 FUBP1 RASEF CDKAL1 CEACAM19 VEPH1 ALDH1B1 ZNF814 CCL16 FCAR SLC30A2
TCAF2 CATIP PPIE TRIM13 ZNF8 AF111168.1 SLCO5A1 TERB2 DOK5 DYNAP TOGARAM2 GTSF1 PRAMEF19 NUDT19 CTD-2554C21.2 CCAR1 F2R ITK IL12RB1 MTF2 CLNK TEX35 ADGRF1 CA5A MRPL42
